Organism: Homo sapiens
Source: Probes & Drugs

Targets (4):
- ALDH1A1 (aldehyde dehydrogenase 1 family member A1): biochemical pActivity 4.95
- GAA (alpha glucosidase): biochemical pActivity 5.0
- MAPT (microtubule associated protein tau): biochemical pActivity 4.7
- TGR: biochemical pActivity 4.75

Compound: PD230080
